Compounds and their targets, Probes & Drugs
Organism: Homo sapiens

WAY-634140: KDM4E (biochemical pActivity 6.1)
PD230544: KDM4E (biochemical pActivity 6.1); KMT2A (biochemical pActivity 5.15)
PD227207: KDM4E (biochemical pActivity 6.15); HPGD (biochemical pActivity 4.9)
PD228658: KDM4E (biochemical pActivity 6.6); ALDH1A1 (biochemical pActivity 4.5); GAA (biochemical pActivity 5.4)
PD232030: KDM4E (biochemical pActivity 8.1); LMNA (biochemical pActivity 6.5)
WAY-625365: KDM4E (biochemical pActivity 8.15); NS1 (biochemical pActivity 4.9)
PD017692: KDM4E (biochemical pActivity 8.25); MAPT (biochemical pActivity 4.65); AMPC (biochemical pActivity 4.65)
PD230123: KDM4E (biochemical pActivity 8.49)
US10022354, Example 151: KDM5A (biochemical pActivity 10.19; cellular pActivity 7.05)
PD174427: KDM5A (biochemical pActivity 5.26); KDM4C (biochemical pActivity 5.26)
PD243724: KDM5A (biochemical pActivity 5.38)
JQKD82: KDM5A (biochemical pActivity 6.08); KDM5B (biochemical pActivity 5.11); KDM5C (biochemical pActivity 5.12)
PD134171: KDM5A (biochemical pActivity 6.26); KDM4C (biochemical pActivity 6.26); KDM5B (biochemical pActivity 6.26)
BDBM50158791: KDM5A (biochemical pActivity 6.26; cellular pActivity 7.0); KDM5B (biochemical pActivity 6.26; cellular pActivity 7.0)
NCGC00381656-01: KDM5A (biochemical pActivity 6.28; cellular pActivity 5.17); KDM4C (biochemical pActivity 5.26)
BDBM50158703: KDM5A (biochemical pActivity 7.85; cellular pActivity 7.0); KDM5B (biochemical pActivity 8.4; cellular pActivity 7.0); KDM4C (biochemical pActivity 7.27)
US10022354, Example 5: KDM5A (biochemical pActivity 8.13; cellular pActivity 5.14)
US10022354, Example 152: KDM5A (biochemical pActivity 8.65; cellular pActivity 6.92)
PD137854: KDM5A (covalent; biochemical pActivity 4.69); KDM6A (biochemical pActivity 4.41)
US9611221, Example 9: KDM5B (biochemical pActivity 6.26); KDM4C (biochemical pActivity 5.26)
US9714230, 46: KDM5B (biochemical pActivity 6.26; cellular pActivity 7.0); KDM4C (biochemical pActivity 5.26; cellular pActivity 6.0); KDM5A (biochemical pActivity 6.26; cellular pActivity 7.0)
TK-129: KDM5B (biochemical pActivity 7.36); KDM5A (biochemical pActivity 7.1); KDM5C (biochemical pActivity 6.45)
KDM5B-IN-4: KDM5B (biochemical pActivity 7.6)
WAY-603539: KDM5B (cellular pActivity 6.47)
PD086462: KDM5B (inhibitor; biochemical pActivity 6.52)
PD193732: KDM5B (inhibitor; covalent)
Puerarin 6''-O-xyloside: KDM6B (biochemical pActivity 5.13)
compound 3 [PMID: 29633584]: KDM6B (inhibitor; biochemical pActivity 5.82)
daminozide: KDM7A (inhibitor; biochemical pActivity 5.68); PHF8 (inhibitor; biochemical pActivity 6.26); KDM2A (inhibitor; biochemical pActivity 5.82)
PD081889: KDR (biochemical pActivity 4.11); SRC (biochemical pActivity 8.0; cellular pActivity 7.05)
VEGFR2-IN-7: KDR (biochemical pActivity 4.3)
PD084280: KDR (biochemical pActivity 4.37); SRC (cellular pActivity 7.22)
PD085325: KDR (biochemical pActivity 4.58); MET (biochemical pActivity 7.7)
AD 412: KDR (biochemical pActivity 4.58); YES1 (biochemical pActivity 4.52); JAK3 (biochemical pActivity 4.28)
PD082057: KDR (biochemical pActivity 4.67); SRC (cellular pActivity 7.41)
PD082389: KDR (biochemical pActivity 4.67); SRC (cellular pActivity 7.42)
PD180747: KDR (biochemical pActivity 4.81)
PD181872: KDR (biochemical pActivity 5.0)
PD082953: KDR (biochemical pActivity 5.0); CDK1 (biochemical pActivity 7.01); ERBB2 (biochemical pActivity 6.0)
CEFAZEDONE: KDR (biochemical pActivity 5.0); PTGS1 (biochemical pActivity 4.85); PDE4A (biochemical pActivity 4.55)
